Organism: Caenorhabditis elegans
Source: WormBase development annotations (part 1 of 2)
Further genes annotated only to more specific terms: 689

Genes expressed at this stage (837):
- 21ur-1: WBPaper00031962
- 21ur-5101: WBPaper00031962
- aap-1: WBPaper00005614
- abce-1: WBPaper00024370
- abf-1: WBPaper00005130
- abf-2: WBPaper00005130
- abl-1 (F-actin binding domain-containing protein;Tyrosine-protein kinase;Tyrosine-protein kinase abl-1): WBPaper00024301; WBPaper00030839
- abtm-1: WBPaper00038292
- acdh-1: WBPaper00051524
- ace-2: WBPaper00006040
- ace-3: WBPaper00006040
- acn-1 (Inactive angiotensin-converting enzyme-related protein): WBPaper00006295; WBPaper00026763
- aco-1: WBPaper00005281; WBPaper00005703
- acr-16 (Acetylcholine receptor subunit alpha-type acr-16): WBPaper00025218
- acr-5: WBPaper00003757
- acr-8: WBPaper00025218
- acs-3: WBPaper00037667
- act-1: WBPaper00002044; WBPaper00006218; WBPaper00035977
- act-2: WBPaper00027028
- act-4: WBPaper00001850
- act-5 (Actin): WBPaper00025171
- adbp-1: WBPaper00032169
- adr-1: WBPaper00032118
- adr-2: WBPaper00032118
- aex-3: WBPaper00026926
- aex-4: WBPaper00032261
- agr-1: WBPaper00030960
- ain-1: WBPaper00005281; WBPaper00042320; WBPaper00050509
- ain-2: WBPaper00042320; WBPaper00050509
- air-1: WBPaper00003325; WBPaper00005041
- aldo-2: WBPaper00005281; WBPaper00027758
- alg-1 (Protein argonaute-1): WBPaper00034755; WBPaper00040911; WBPaper00042320
- alg-2: WBPaper00040911; WBPaper00042320
- alg-5: WBPaper00051404
- alkb-8: WBPaper00055476
- allo-1: WBPaper00053507
- ani-1: WBPaper00044157
- ant-1.1: WBPaper00031899; WBPaper00033159
- ape-1 (Apoptotic enhancer 1 protein): WBPaper00036040
- aph-2: WBPaper00004188
- apl-1: WBPaper00000873
- apr-1: WBPaper00003991
- aps-2: WBPaper00004187
- arx-1: WBPaper00005843
- arx-7 (Actin-related protein 2/3 complex subunit 5): WBPaper00005843
- asb-2: WBPaper00028999
- asfl-1: WBPaper00032922
- asp-1: WBPaper00004299
- ast-1: WBPaper00027206
- atf-2 (Transcription factor atf-2): WBPaper00041324
- atg-13: WBPaper00005281; WBPaper00033109
- atg-4.1: WBPaper00029055; WBPaper00041282
- B0507.1: WBPaper00033118
- bca-1: WBPaper00035283
- bca-2: WBPaper00035283
- bcl-7: WBPaper00046304
- bcmo-1: WBPaper00034663
- bec-1: WBPaper00026705
- bed-3: WBPaper00053777
- bir-1: WBPaper00005345
- bir-2: WBPaper00003470
- brc-1: WBPaper00055540
- brd-1: WBPaper00055540
- bro-1: WBPaper00031355
- bus-5: WBPaper00049393
- C06G1.1: WBPaper00045871
- C09D4.1: WBPaper00025169
- C17E4.2: WBPaper00005281; WBPaper00042170
- C33D9.6: WBPaper00042170
- C38H2.2 (Glycoprotein-N-acetylgalactosamine 3-beta-galactosyltransferase 1): WBPaper00027670
- cah-4: WBPaper00035094
- cam-1: WBPaper00003851
- casy-1: WBPaper00031647
- cat-4: WBPaper00046585
- cav-1: WBPaper00002653; WBPaper00003590; WBPaper00030848; 1 more
- cav-2: WBPaper00002653
- cbd-1: WBPaper00055058
- ccf-1: WBPaper00026675
- ccpp-1: WBPaper00040278
- cct-1 (T-complex protein 1 subunit alpha): WBPaper00002985
- cdc-14: WBPaper00005281; WBPaper00005453
- cdc-25.1: WBPaper00005131; WBPaper00005294
- cdc-42: WBPaper00002544
- cdc-48.1: WBPaper00027630; WBPaper00060254
- cdc-48.2: WBPaper00027630; WBPaper00060254
- cdd-1: WBPaper00005385
- cdd-2: WBPaper00005385
- cdl-1: WBPaper00005142; WBPaper00041373
- cdt-1: WBPaper00005912
- cec-1: WBPaper00055193
- ced-10 (Ras-related protein ced-10): WBPaper00002544
- ced-3 (Cell death protein 3 subunit p17): WBPaper00050384
- ced-4: WBPaper00001637; WBPaper00040236
- ced-9: WBPaper00003928
- ceh-10: WBPaper00001346
- ceh-13: WBPaper00003508; WBPaper00032330; WBPaper00062521
- ceh-16: WBPaper00034732
- ceh-20: WBPaper00029055; WBPaper00046864
- ceh-30: WBPaper00031298; WBPaper00031299; WBPaper00037946
- ceh-36: WBPaper00006146
- ceh-37: WBPaper00006146; WBPaper00029055
- ceh-38: WBPaper00003098; WBPaper00029055
- ceh-40: WBPaper00046864
- ceh-62: WBPaper00005281; WBPaper00029055
- ceh-63: WBPaper00040555
- ceh-84: WBPaper00060688
- ces-2: WBPaper00041324
- cest-17: WBPaper00024505
- cey-1 (CSD domain-containing protein): WBPaper00002044; WBPaper00038444
- cgr-1: WBPaper00026855
- chat-1: WBPaper00037899
- chd-3: WBPaper00037765
- chdp-1 (Calponin homology domain-containing protein): WBPaper00049835
- chk-1: WBPaper00024874
- chk-2: WBPaper00004454
- chn-1: WBPaper00006537; WBPaper00024334
- cho-1: WBPaper00030822
- cht-1: WBPaper00005166
- chts-1: WBPaper00041310
- chup-1: WBPaper00040950
- cima-1: WBPaper00043941
- cki-1: WBPaper00003201
- cki-2: WBPaper00034720
- clec-38: WBPaper00031828
- clh-6: WBPaper00065267
- clk-2: WBPaper00004941
- cln-3.1 (Battenin): WBPaper00027030
- cls-2: WBPaper00041121
- cnb-1: WBPaper00024454
- cng-1: WBPaper00025017
- cnp-2: WBPaper00031989
- cnt-1: WBPaper00045987
- cnx-1: WBPaper00026928
- cof-2: WBPaper00024680
- coh-1: WBPaper00004722
- col-12: WBPaper00000748; WBPaper00002512
- col-121: WBPaper00024920; WBPaper00053906
- col-99 (Cuticle collagen 99;Putative cuticle collagen 99): WBPaper00053867
- coq-8: WBPaper00027036
- cpg-1: WBPaper00051310
- cpi-2: WBPaper00024997; WBPaper00027761
- cpin-1: WBPaper00024997
- cpl-1: WBPaper00005099
- cpz-1: WBPaper00004821; WBPaper00006379
- crb-1: WBPaper00004510
- crb-3: WBPaper00046449
- crn-1: WBPaper00005978
- crt-1: WBPaper00004858; WBPaper00004880
- csp-3: WBPaper00032164
- csq-1: WBPaper00004468
- csr-1: WBPaper00035270; WBPaper00061137
- cul-2: WBPaper00003829
- cul-4: WBPaper00005912
- cul-5: WBPaper00028947
- cut-6: WBPaper00006072
- cuti-1: WBPaper00033062
- cwn-1: WBPaper00001743; WBPaper00028436; WBPaper00059401
- cwn-2: WBPaper00001743; WBPaper00028436; WBPaper00037046; 1 more
- cyb-1: WBPaper00035305
- cyb-3: WBPaper00035305
- cye-1: WBPaper00005708
- cyk-4: WBPaper00004196
- cyn-4: WBPaper00024263
- cyn-5: WBPaper00005482
- cyn-6: WBPaper00005482
- cyn-8: WBPaper00003528
- cysl-1: WBPaper00040881
- daf-12: WBPaper00004422
- daf-16 (Forkhead box protein O): WBPaper00027062; WBPaper00029055
- daf-18: WBPaper00026795
- daf-19: WBPaper00029055; WBPaper00037652
- daf-22 (Non-specific lipid-transfer protein-like 2): WBPaper00032517
- daf-4: WBPaper00024510
- daf-6: WBPaper00025237
- daf-9: WBPaper00006519
- dao-5: WBPaper00041268
- dbl-1: WBPaper00003401
- dcap-1: WBPaper00040559
- dcs-1: WBPaper00006128
- dex-1 (Dendrite extension defective protein 1): WBPaper00055692
- die-1: WBPaper00004781
- dif-1: WBPaper00002188
- dkf-1: WBPaper00027322
- dlg-1: WBPaper00004510; WBPaper00004983
- dnpp-1: WBPaper00005281; WBPaper00042055
- dpf-4: WBPaper00005281; WBPaper00038444
- dpy-17: WBPaper00053906
- dpy-22: WBPaper00005281; WBPaper00025050; WBPaper00050855
- dpy-23: WBPaper00004187
- dpy-27: WBPaper00002061
- dpy-31: WBPaper00024637; WBPaper00027758
- dpy-7: WBPaper00002512; WBPaper00002736; WBPaper00005815; 1 more
- drh-3: WBPaper00035270
- drr-2: WBPaper00036246
- dsl-6: WBPaper00034675
- dxbp-1: WBPaper00038444
- dyn-1: WBPaper00002892
- eaf-1: WBPaper00040146
- eak-7: WBPaper00036472
- ebax-1: WBPaper00044158
- ect-2: WBPaper00026774
- edc-3: WBPaper00055343
- efl-3: WBPaper00038399
- efn-2: WBPaper00044067
- egg-6: WBPaper00040698
- egl-18: WBPaper00006429; WBPaper00029055; WBPaper00053860
- egl-20 (Protein Wnt): WBPaper00003818; WBPaper00037046; WBPaper00059401
- egl-27 (Egg-laying defective protein 27;GATA-type domain-containing protein): WBPaper00003578
- egl-30: WBPaper00006314
- egl-43 (Zinc finger protein egl-43): WBPaper00003422
- egl-44: WBPaper00055360
- egl-46: WBPaper00055360
- egl-5: WBPaper00001346; WBPaper00001767; WBPaper00003426
- ego-1: WBPaper00035270
- eif-3.K: WBPaper00041105
- ekl-1: WBPaper00035270
- ell-1: WBPaper00040146
- elt-1: WBPaper00001452
- elt-2: WBPaper00003129; WBPaper00003733; WBPaper00029055; 2 more
- elt-3: WBPaper00003515
- emr-1 (Emerin homolog 1): WBPaper00004339
- enri-2: WBPaper00059606
- eor-1: WBPaper00054564
- epg-7: WBPaper00042170
- epg-8: WBPaper00037833
- epn-1: WBPaper00043929
- eps-8: WBPaper00024614; WBPaper00061648
- erh-2: WBPaper00056833
- erm-1: WBPaper00024233
- etr-1: WBPaper00038444; WBPaper00051419
- ets-5: WBPaper00004512
- exc-5: WBPaper00005032
- exc-7: WBPaper00005833
- exoc-7: WBPaper00040841
- F08G2.9: WBPaper00050053
- F21D5.9: WBPaper00024440
- F53F1.4: WBPaper00056939
- famk-1: WBPaper00058593
- far-7: WBPaper00005754; WBPaper00035306
- fax-1: WBPaper00026828
- fbl-1: WBPaper00024610
- fdgt-1: WBPaper00042558
- fem-1: WBPaper00002504
- fem-3: WBPaper00001053
- fhod-1: WBPaper00041258
- figl-1: WBPaper00041090
- fkb-6: WBPaper00030836
- fkh-8: WBPaper00065747
- flad-1 (FAD synthase;Molybdenum cofactor biosynthesis protein-like region): WBPaper00040734
- flh-1: WBPaper00032187
- flh-2: WBPaper00032187; WBPaper00038444
- flh-3 (FLYWCH transcription factor 3): WBPaper00032187
- fli-1: WBPaper00031889
- fln-2: WBPaper00039984
- flp-13: WBPaper00003158; WBPaper00030839
- flp-8: WBPaper00003158
- flp-9: WBPaper00003158
- fox-1: WBPaper00003390
- fre-1: WBPaper00006128
- frk-1: WBPaper00048523
- frm-1: WBPaper00038274
- ftn-2: WBPaper00031227
- ftt-2: WBPaper00002793
- fut-1: WBPaper00029194
- fut-2: WBPaper00005523
- fzr-1: WBPaper00005137
- fzy-1: WBPaper00005604
- gad-1: WBPaper00003128
- gadr-1: WBPaper00038341
- gar-3: WBPaper00006062
- gbas-1 (G-protein alpha subunit activating protein gbas-1): WBPaper00006194
- gck-3: WBPaper00036434
- gei-8: WBPaper00042128
- gem-4: WBPaper00006177
- ges-1: WBPaper00001695; WBPaper00002234
- gex-2: WBPaper00005123
- gex-3: WBPaper00005123
- gla-3: WBPaper00028398
- gld-1: WBPaper00006218
- gld-2: WBPaper00005437
- glo-1: WBPaper00025094
- glp-1: WBPaper00001941; WBPaper00002044
- glt-1: WBPaper00030901
- glt-7: WBPaper00030901
- gly-12: WBPaper00003352
- gly-13: WBPaper00003352
- gly-14: WBPaper00003352
- gly-15: WBPaper00005030
- gly-19 (C-type lectin domain-containing protein): WBPaper00005030
- gnrr-1: WBPaper00028848; WBPaper00034649
- goa-1: WBPaper00004446; WBPaper00004576; WBPaper00059182
- gob-1 (Trehalose-phosphatase): WBPaper00026837
- gpa-12: WBPaper00006266
- gpb-1: WBPaper00002525
- gpd-1: WBPaper00001143
- gpd-2: WBPaper00001143; WBPaper00027758
- gpd-3: WBPaper00001143; WBPaper00027758
- gpd-4: WBPaper00001143
- grh-1: WBPaper00006017
- grk-2: WBPaper00013467
- gro-1: WBPaper00004884
- gsa-1: WBPaper00002824
- gsp-2: WBPaper00005980
- haf-2: WBPaper00024561
- ham-2: WBPaper00003422
- hbl-1: WBPaper00003392; WBPaper00005909
- hcf-1: WBPaper00031249; WBPaper00032232
- hda-1: WBPaper00005214
- hecd-1: WBPaper00062623
- henn-1: WBPaper00041020; WBPaper00041329
- hgrs-1: WBPaper00026641; WBPaper00040092
- his-71: WBPaper00028342
- his-72: WBPaper00028342
- hlh-1: WBPaper00001358; WBPaper00032967; WBPaper00037946
- hlh-17: WBPaper00026651; WBPaper00031917
- hlh-2: WBPaper00002826; WBPaper00050855
- hlh-28: WBPaper00029063
- hlh-29: WBPaper00029063
- hlh-3: WBPaper00050855
- hlh-8: WBPaper00003174
- hmg-5: WBPaper00006241
- hmp-1: WBPaper00003046
- hmp-2: WBPaper00003046
- hmr-1: WBPaper00003046; WBPaper00005031
- hnd-1: WBPaper00006002
- hpk-1: WBPaper00005756; WBPaper00053206
- hpl-2: WBPaper00005176
- hrde-2: WBPaper00059606
- hrg-1: WBPaper00037674
- hse-5: WBPaper00006471
- hsp-16.1: WBPaper00004756
- hsp-16.20: WBPaper00005740
- hsp-16.21: WBPaper00005740
- hsp-90: WBPaper00002044; WBPaper00006057; WBPaper00024680; 1 more
- hst-2: WBPaper00006471
- hst-3.1: WBPaper00041895
- hst-3.2: WBPaper00041895
- hst-6: WBPaper00006471
- htz-1: WBPaper00032180
- icd-1: WBPaper00006037
- ifa-1: WBPaper00006137
- ifa-3: WBPaper00004761
- ifb-1: WBPaper00006137
- ife-2: WBPaper00036364
- ife-3: WBPaper00056833
- iff-2 (Eukaryotic translation initiation factor 5A-2): WBPaper00005281; WBPaper00006466
- ifp-1: WBPaper00024590
- ikke-1: WBPaper00053507
- ima-1: WBPaper00004711
- ima-2: WBPaper00004711; WBPaper00005484
- imb-2: WBPaper00058960
- ins-18: WBPaper00004209
- ints-6: WBPaper00028418
- inx-10: WBPaper00034741
- inx-12: WBPaper00034741
- inx-2: WBPaper00005286; WBPaper00034741
- inx-3: WBPaper00005286; WBPaper00005835; WBPaper00034741
- inx-5: WBPaper00005286
- ire-1 (Serine/threonine-protein kinase;non-specific serine/threonine protein kinase): WBPaper00024285
- isw-1: WBPaper00027681
- itr-1: WBPaper00024544
- itx-1: WBPaper00037763
- jac-1: WBPaper00005972
- jnk-1: WBPaper00004889
- kat-1: WBPaper00004234
- kgb-1: WBPaper00046151
- kin-1: WBPaper00027719
- kin-2 (cAMP-dependent protein kinase regulatory subunit): WBPaper00001250
- kin-20: WBPaper00024931
- kin-29: WBPaper00005098
- klf-1 (Kruppel-like factor 1): WBPaper00032071
- klf-3: WBPaper00033136
- klo-1 (Glycoside hydrolase family 1 protein): WBPaper00037943
- klo-2: WBPaper00037943
- klp-11: WBPaper00004178
- klp-12: WBPaper00003975
- klp-15: WBPaper00003965
- klp-16: WBPaper00003965
- klp-17: WBPaper00003893; WBPaper00003965
- klp-18 (Kinesin motor domain-containing protein): WBPaper00006197
- klp-19: WBPaper00024405
- klp-3: WBPaper00002848; WBPaper00003965
- kpc-1: WBPaper00052967
- kri-1: WBPaper00027158
- kup-1: WBPaper00036050
- kynu-1: WBPaper00056854
- laat-1: WBPaper00041321
- lad-2 (Ig-like domain-containing protein;Neuroglian): WBPaper00031430
- laf-1: WBPaper00033079
- lars-2: WBPaper00005659
- lat-1 (Latrophilin-like protein 1): WBPaper00006525; WBPaper00035406
- lat-2: WBPaper00035406
- lbp-5: WBPaper00039781
- lem-2: WBPaper00005828
- leo-1: WBPaper00045133
- let-19: WBPaper00024228; WBPaper00025050; WBPaper00050855
- let-2 (Collagen alpha-2(IV) chain): WBPaper00002813
- let-23: WBPaper00038525
- let-4: WBPaper00040698
- let-418: WBPaper00037765
- let-502: WBPaper00003517; WBPaper00006149
- let-60: WBPaper00026926
- let-653: WBPaper00049934
- let-7: WBPaper00026780
- let-70: WBPaper00002501
- let-711: WBPaper00043886
- let-721 (Electron transfer flavoprotein-ubiquinone oxidoreductase, mitochondrial): WBPaper00035219
- let-756: WBPaper00003796
- let-767: WBPaper00006204; WBPaper00031657
- let-805: WBPaper00003643
- let-99: WBPaper00005515
- lev-11: WBPaper00005168
- lgx-1: WBPaper00041310
- lin-11: WBPaper00050810
- lin-12: WBPaper00002277
- lin-13: WBPaper00037946
- lin-14: WBPaper00001137; WBPaper00001468
- lin-15B: WBPaper00053321
- lin-23: WBPaper00004439
- lin-26: WBPaper00002551; WBPaper00003169; WBPaper00050698
- lin-28: WBPaper00061895
- lin-37: WBPaper00028753
- lin-39: WBPaper00001767; WBPaper00027035; WBPaper00029055; 1 more
- lin-42: WBPaper00003729; WBPaper00006412
- lin-44 (Abnormal cell lineage protein 44): WBPaper00028436; WBPaper00030926; WBPaper00037046; 1 more
- lin-49: WBPaper00003938
- lin-54: WBPaper00027683; WBPaper00028753
- lin-56: WBPaper00037906
- lin-59: WBPaper00003938
- lin-61 (Protein lin-61): WBPaper00029251; WBPaper00040874
- lin-8: WBPaper00026688
- lir-1: WBPaper00003532
- lmn-1: WBPaper00004339
- lon-2: WBPaper00029002
- lpr-5: WBPaper00026629
- lrp-1: WBPaper00003399
- lsl-1: WBPaper00062587
- lst-4: WBPaper00037878; WBPaper00042428
- lsy-22: WBPaper00036225
- lsy-27: WBPaper00038390
- ltd-1: WBPaper00005281; WBPaper00038444
- M176.5 (Venom protein): WBPaper00026629
- mab-3: WBPaper00004324
- mab-5: WBPaper00001492; WBPaper00029055
- maco-1: WBPaper00038258
- madd-3: WBPaper00049528
- mafr-1: WBPaper00046188
- mag-1: WBPaper00003933
- manf-1: WBPaper00055101
- marc-3: WBPaper00025169
- mau-2: WBPaper00024594
- max-2: WBPaper00028729
- mbl-1: WBPaper00032367; WBPaper00040749
- mca-3: WBPaper00029172
- mcp-1: WBPaper00038353
- mct-4
- mdf-2: WBPaper00003830
- mdt-15: WBPaper00027365
- meg-1: WBPaper00051310
- mek-1: WBPaper00004381
- mel-11: WBPaper00003517; WBPaper00006149
- mel-28: WBPaper00028456
- mel-46: WBPaper00034647
- mep-1: WBPaper00005338; WBPaper00029055; WBPaper00037946
- mes-1: WBPaper00004323
- mes-3 (Polycomb protein mes-3): WBPaper00005019
- mes-4: WBPaper00005301
- mes-6: WBPaper00003145
- met-2: WBPaper00056159
- mif-1: WBPaper00005003
- mif-2: WBPaper00005003
- mif-3: WBPaper00005003
- mig-32: WBPaper00032908
- mig-5: WBPaper00028396
- mig-6: WBPaper00037071
- mir-1: WBPaper00004927; WBPaper00005825
- mir-228: WBPaper00005825; WBPaper00005932; WBPaper00042278
- mir-229: WBPaper00005825; WBPaper00005879; WBPaper00042278
- mir-236: WBPaper00005825; WBPaper00005932; WBPaper00042278
- mir-38: WBPaper00004927; WBPaper00005825; WBPaper00005879; 1 more
- mir-41: WBPaper00004927; WBPaper00042278
- mir-42: WBPaper00004927; WBPaper00005825; WBPaper00032188; 1 more
- mir-43 (ncRNA): WBPaper00004927; WBPaper00005825; WBPaper00032188
- mir-44: WBPaper00004927; WBPaper00005825; WBPaper00032188; 1 more
- mir-45: WBPaper00004927; WBPaper00005825
- mir-48: WBPaper00026780
- mir-52: WBPaper00004927; WBPaper00005825; WBPaper00036127
- mir-53: WBPaper00005825; WBPaper00036127
- mir-57: WBPaper00005825; WBPaper00037133; WBPaper00042278
- mir-59: WBPaper00005825; WBPaper00032329
- mir-791: WBPaper00050200
- mir-82: WBPaper00005825; WBPaper00032329; WBPaper00042278
- mir-83: WBPaper00005825; WBPaper00032329
- mir-84: WBPaper00026780
- mir-90: WBPaper00005825; WBPaper00032329
- misc-1 (Mitochondrial 2-oxoglutarate/malate carrier protein): WBPaper00038273
- mix-1 (Mitotic chromosome and X-chromosome-associated protein mix-1): WBPaper00002999
- mls-2: WBPaper00029055; WBPaper00041013
- mml-1: WBPaper00031002
- mog-1: WBPaper00003410
- mog-2: WBPaper00038354
- mog-3: WBPaper00036278
- mom-2: WBPaper00028436; WBPaper00038522; WBPaper00059401
- mom-5: WBPaper00044679
- mps-2: WBPaper00060702
- mrg-1: WBPaper00005292; WBPaper00028985; WBPaper00048776
- mrp-1: WBPaper00002619
- mrp-4: WBPaper00028447
- mtd-1: WBPaper00005559
- mtm-1: WBPaper00035284
- mtm-3: WBPaper00031664
- mxl-2: WBPaper00031002
- myo-1: WBPaper00001014
- myo-2: WBPaper00001014
- myo-3: WBPaper00001245
- nck-1: WBPaper00038275
- ncl-1 (B box-type domain-containing protein;B-box type zinc finger protein ncl-1;RING-type E3 ubiquitin transferase): WBPaper00003044
- ncr-2 (NPC intracellular cholesterol transporter 1 homolog 2): WBPaper00024550
- ndk-1: WBPaper00043986
- ned-8: WBPaper00006054
- nfi-1: WBPaper00026912
- nfm-1: WBPaper00005281; WBPaper00024233
- nfya-1: WBPaper00024952; WBPaper00030771
- nfya-2: WBPaper00024952; WBPaper00030771
- nfyb-1: WBPaper00024952; WBPaper00030771
- nfyc-1 (Nuclear transcription factor Y subunit nfyc-1): WBPaper00024952; WBPaper00029055; WBPaper00030771
- ngn-1: WBPaper00062169
- nhr-111: WBPaper00041200
- nhr-2: WBPaper00002779
- nhr-239 (Nuclear receptor domain-containing protein): WBPaper00041200
- nhr-246: WBPaper00056939
- nhr-25: WBPaper00004329; WBPaper00006412; WBPaper00044288; 1 more
- nhr-49: WBPaper00046079
- nhr-60: WBPaper00030774
- nhr-67: WBPaper00006412; WBPaper00035106
- nhr-68: WBPaper00005281; WBPaper00029055
- nhr-69: WBPaper00006412; WBPaper00040812
- nhx-1 (Sodium/hydrogen exchanger): WBPaper00005421
- nipi-4: WBPaper00040946
- nlp-12 (Neuropeptide-Like Protein): WBPaper00027213
- nlp-21: WBPaper00004975; WBPaper00030839
- nlp-25 (Neuropeptide-Like Protein): WBPaper00035424
- nlp-31: WBPaper00004975
- nmy-2: WBPaper00051142
- noca-1: WBPaper00055012
- nog-1: WBPaper00044873
- nos-1: WBPaper00003762
- nos-2: WBPaper00003762
- nos-3 (Nanos-type domain-containing protein): WBPaper00003692
- nphp-2 (ANK_REP_REGION domain-containing protein): WBPaper00040842
- nrde-2: WBPaper00060530
- nrde-3: WBPaper00067134
- odd-1: WBPaper00006353; WBPaper00029055
- odd-2: WBPaper00006353
- oef-1: WBPaper00053382
- oig-1: WBPaper00046950
- osm-11: WBPaper00032102
- osm-3: WBPaper00004178
- osr-1: WBPaper00013472
- ost-1: WBPaper00001812; WBPaper00005281
- otub-1: WBPaper00030839; WBPaper00038444
- pad-2: WBPaper00024260
- pafo-1: WBPaper00045133
- pag-3: WBPaper00002800
- pak-1: WBPaper00002544; WBPaper00003060; WBPaper00044122
- pal-1: WBPaper00004499; WBPaper00059061
- pan-1: WBPaper00040830; WBPaper00061377
- paqr-1: WBPaper00039827; WBPaper00060060
- paqr-2: WBPaper00039827
- paqr-3 (Progestin and AdipoQ Receptor family): WBPaper00039827
- par-1: WBPaper00056302; WBPaper00061648
- par-2: WBPaper00005735
- par-4 (Serine/threonine-protein kinase par-4): WBPaper00003944
- par-5: WBPaper00002793
- par-6: WBPaper00005735
- parp-1: WBPaper00005600
- parp-2: WBPaper00005600
- pat-6: WBPaper00005915

Life stage: embryo Ce
The whole period of embryogenesis, from the formation of an egg till its hatch.
Identifier: WBls:0000003
Parent terms: is a C. elegans life stage occurring during embryogenesis; is a nematode embryo
Child terms with annotated genes: proliferating embryo Ce (418); elongating embryo Ce (634); fully-elongated embryo Ce (714)
